Gene list: paip1
Species: Homo sapiens
Database: Harmonizome dataset GeneRIF Biological Term Annotations
Description: poly(A) binding protein interacting protein 1. The protein encoded by this gene interacts with poly(A)-binding protein and with the cap-binding complex eIF4A. It is involved in translational initiation and protein biosynthesis. Overexpression of this gene in COS7 cells stimulates translation. Alternative splicing occurs at this locus and three transcript variants encoding three distinct isoforms have been identified. [provided by RefSeq, Jul 2008] (NCBI Entrez Gene Database, 10605)
Set type: biological term
Association: gene-biological term associations from literature-supported statements describing functions of genes
Measurement: association by literature curation

Genes (3):
- WWP2 (WW domain containing E3 ubiquitin protein ligase 2)
- PABPC1 (poly(A) binding protein cytoplasmic 1)
- PAIP1 (poly(A) binding protein interacting protein 1)
